# prostaglandin metabolic process

Organism: Macaca mulatta
Source: Gene Ontology annotations
Aspect: biological process
Evidence codes: IBA biological aspect of ancestor; IEA electronic annotation; ISS sequence or structural similarity

The chemical reactions and pathways involving prostaglandins, any of a group of biologically active metabolites which contain a cyclopentane ring due to the formation of a bond between two carbons of a fatty acid. They have a wide range of biological activities.

Genes annotated directly (7):
- AKR1C2 (aldo-keto reductase family 1, member C2): involved in, IBA
- F7BC73: involved in, IBA; IEA
- GSTP1 (glutathione S-transferase pi 1): involved in, IEA; ISS
- HPGD (15-hydroxyprostaglandin dehydrogenase): involved in, IBA; IEA; ISS
- LOC711440 (aldo-keto reductase family 1 member C3): involved in, IBA; IEA
- LOC711690 (prostaglandin reductase 1): involved in, IEA; IBA
- PTGR2 (prostaglandin reductase 2): involved in, IEA; IBA

Genes annotated directly: involved in, IEA (6):
ACOX1, CES2, CYP2S1, HPGDS, PTGR3, TNFRSF1A

Further genes annotated to more specific terms (16):
- PNPLA8 (patatin like phospholipase domain containing 8)
- PTGIS (prostaglandin I2 synthase)
- PRXL2B (peroxiredoxin like 2B)
- CD74 (CD74 molecule)
- PTGES3 (prostaglandin E synthase 3)
- A0A1D5QRA2
- DAGLB (diacylglycerol lipase beta)
- CTHRC1 (collagen triple helix repeat containing 1)
- PTGES2 (prostaglandin E synthase 2)
- PTGES (prostaglandin E synthase)
- PTGS1 (prostaglandin-endoperoxide synthase 1)
- TBXAS1 (thromboxane A synthase 1)
- PTGS2 (prostaglandin-endoperoxide synthase 2)
- LOC717517 (group 10 secretory phospholipase A2)
- PTGDS (prostaglandin D2 synthase)
- PLA2G4A (phospholipase A2 group IVA)

Identifier: GO:0006693
Synonyms: prostaglandin metabolism
Parent terms: is a prostanoid metabolic process
Child terms with annotated genes: prostaglandin biosynthetic process (16)
